pathological gambling
Xenopus laevis, Alliance of Genome Resources disease annotations

An impulse control disorder that involves the uncontrollable impulse to gamble, irrespective of the interference the behaviour has on the individual's life.

Identifier: DOID:12399
Synonyms: compulsive gambling; gambling; pathologic gambling
Parent terms: is a impulse control disorder
Evidence codes: IEA electronic annotation

Associated genes (7):
- comt.2.S (catechol-O-methyltransferase gene 2 S homeolog): implicated via orthology, IEA based on COMT (Hsa)
- comt.L (catechol-O-methyltransferase L homeolog): implicated via orthology, IEA based on COMT (Hsa)
- comt.S (catechol-O-methyltransferase S homeolog): implicated via orthology, IEA based on COMT (Hsa)
- drd4.L (dopamine receptor D4 L homeolog): implicated via orthology, IEA based on DRD4 (Hsa)
- drd4.S (dopamine receptor D4 S homeolog): implicated via orthology, IEA based on DRD4 (Hsa)
- htr2a.L (5-hydroxytryptamine (serotonin) receptor 2A, G protein-coupled L homeolog): implicated via orthology, IEA based on HTR2A (Hsa)
- htr2a.S (5-hydroxytryptamine (serotonin) receptor 2A, G protein-coupled S homeolog): implicated via orthology, IEA based on HTR2A (Hsa)
